Structure: V2R.pppp
Species: Caenorhabditis elegans
Database: WormBase anatomy annotations
Description: post-embryonic cell of pedigree V2R.pppp
Identifier: WBbt:0007417
Parent terms: is a post-embryonic cell

Genes expressed here (1):
- lin-42 (PAS domain-containing protein;Period protein homolog lin-42): WBPaper00003729
